CTC-444N24.6
Homo sapiens, miEAA, NPInter precursor

microRNAs (2):
hsa-mir-150, hsa-mir-194-2
